Gene list: Driver genes in BLADDER
Species: Homo sapiens
Database: IntOGen compendium of mutational cancer drivers
Parent terms: is a Cancer driver genes, all tumour types

Drivers (13):
- CREBBP (CREB binding lysine acetyltransferase): loss of function, (8% of 25 samples, HARTWIG_WGS_BLADDER_2023)
- CSF3R (colony stimulating factor 3 receptor): loss of function, (8% of 25 samples, HARTWIG_WGS_BLADDER_2023)
- FAT1 (FAT atypical cadherin 1): loss of function, (12% of 25 samples, HARTWIG_WGS_BLADDER_2023)
- FGFR3 (fibroblast growth factor receptor 3): activating, (24% of 25 samples, HARTWIG_WGS_BLADDER_2023)
- JAK2 (Janus kinase 2): activating, (12% of 25 samples, HARTWIG_WGS_BLADDER_2023)
- KDM6A (lysine demethylase 6A): loss of function, (16% of 25 samples, HARTWIG_WGS_BLADDER_2023)
- KMT2D (lysine methyltransferase 2D): loss of function, (24% of 25 samples, HARTWIG_WGS_BLADDER_2023)
- KRAS (KRas proto-oncogene, GTPase): activating, (16% of 25 samples, HARTWIG_WGS_BLADDER_2023)
- PIK3CA (phosphatidylinositol-4,5-bisphosphate 3-kinase catalytic subunit alpha): activating, (12% of 25 samples, HARTWIG_WGS_BLADDER_2023)
- RB1 (RB transcriptional corepressor 1): loss of function, (8% of 25 samples, HARTWIG_WGS_BLADDER_2023)
- SMARCA4 (SWI/SNF related BAF chromatin remodeling complex subunit ATPase 4): loss of function, (12% of 25 samples, HARTWIG_WGS_BLADDER_2023)
- TNC (tenascin C): loss of function, (8% of 25 samples, HARTWIG_WGS_BLADDER_2023)
- TP53 (tumor protein p53): loss of function, (48% of 25 samples, HARTWIG_WGS_BLADDER_2023)
